Organism: Caenorhabditis elegans
Source: WormEnrichr library PPI Hubs BioGRID 2018
Set type: interaction partners of the named gene

Genes (9):
F27C8.2 csn-5 spk-1 uggt-1 cysl-2 snr-4 K07A1.1 ssp-31 dhps-1

Gene list: iff-1
